Relations of Homo sapiens HSF4 in MSigDB transcription factor motif sets, through Pathway Commons

HSF4 has its expression controlled by LEF1; MAX; MYC; SP1; STAT5A; STAT5B.